hsa-miR-101-3p (part 2 of 3)
Homo sapiens, DIANA-TarBase v9

Targets supported by HITS-CLIP, continued:
ENSG00000289700, GET1-SH3BGR, KRT18, SLC16A4, KTN1, RWDD3, PRMT9, RIOK3, KIF3B, ABAT, KIAA0408, LINGO2, EIF2B4, SLC25A27, GPR155, VSTM2A, POLR3G, IFNAR2-IL10RB, ZBTB11, LRRC3C, BRAF, INTS8, KLHL7, ZNF503, BMERB1,
SLC23A2, GPCPD1, ZNF703, ZNF318, ELOVL1, MCM3, ENSG00000255432, NUP160, PTK2B, THNSL1, PRICKLE1, CDSN, ALDH1A3, PEX1, TUBB2A, PPP4R3B, VWC2, OSBPL1A, RMDN2, ZNF791, CDH5, ZFAND6, PCDHGB1, CENPS-CORT, RIMKLA,
MSTO1, DHRSX, KIN, PEG3, PDZD2, INHBB, MVP, ACP1, HBP1, NAXE, RNF152, GNG7, QRICH1, ZMYM3, ANKMY2, NAGPA, ZNF608, CELSR1, MYOM2, SENP6, ADAM11, FOXJ2, STXBP5L, HCFC2, PLP1,
DSCC1, DNAJC6, PER1, PCDHGC3, MAGI2, NXPH1, TRO, CDC42BPB, EEA1, BCAP31, UBE2V2, PCDHGA4, EFNB2, ZNF567, TSR1, LMLN, AP5S1, SCRN1, CNTNAP2, PLXNA2, GLUL, CHTOP, RNF128, CRTC1, CPB1,
AGT, DPAGT1, TRAK2, FTSJ3, INPP4A, EXOC6, DNAJA2, COPS3, AJAP1, ADAMTSL2, ATP6AP1, ARMCX5-GPRASP2, R3HCC1L, SDCCAG8, HEATR5A, SLC43A3, SEMA3C, ZDHHC21, MASTL, PCDHGC5, DGKD, KLHDC3, BORCS7, TUBA1A, TCERG1,
IPO8, SYT16, HPS3, OSR2, ASIC1, TBC1D8B, ADCY2, LRRN1, ZNF287, PTX3, ADGRF1, SPOP, KALRN, CACNA1B, KLHDC4, PTTG1IP, ANXA11, IGFLR1, ARHGAP42, NRF1, COPRS, TOM1L2, CATSPERB, EMSY, SETD3,
HSPA1A, CCNC, ATP6V0E2, C9orf72, CASC3, RTKN2, ENSG00000283782, ELP4, EEF2, CDK10, H2BC4, RNF115, ATF4, ZNF587, PPP1R16B, RAB31, TICRR, BDNF, WDR45, TMEM43, RTCA, SNX2, YTHDF2, PTGES3L-AARSD1, SNX4,
LAMB1, DLG3, UNC5C, GTF2H1, AHCYL1, GNAL, TOX4, HLF, FBXL16, BAD, MRAS, AFAP1L2, SYNM, ARIH2, GLIPR1, KCNQ3, RHOJ, DESI2, DTD1, PLEKHA6, AFG3L2, SYN1, RNF24, LRRC49, ALG13,
WNT2B, CNST, ENSG00000285547, CCDC82, FBXO16, KIAA1549, IL17RA, IRS4, PELO, ATG12, CISD2, ZNF8, RNF180, HECA, STAM2, RTL8C, TTC39C, POGLUT3, SUDS3, TOMM6, CXCL12, STARD3, ZNF280D, GOPC, SIRPA,
FAM131A, ZC3H11A, ZNF625, PPFIA4, CD9, SPINT1, RPS6, PRIM1, TENM1, ATAD2, KIF4A, TEX2, OTUD1, EPC2, COG6, EPB41L2, OTUB1, ATF7-NPFF, SMAD3, REG1A, CAD, CYYR1, TMEM168, AASS, MAP3K8,
PPP1R9A, APBA1, RUFY2, PCDHA13, THNSL2, DNAJB14, SLU7, UBE3A, SSB, TMEM203, MAGEE1, PTP4A1, ISCA2, NUDT16L1, S100PBP, LUZP1, ARHGAP21, ASH2L, PDE7B, ASAH1, BMPR1B, ATXN7L1, LRCH3, EHMT1, PPP2R2A,
PEX19, ROCK1, GULP1, SLC30A1, PLXDC2, EFR3B, SCN8A, GIMAP1, SAMD4B, HOXB4, HTT, MSH2, HPS6, FNBP4, ZMAT2, TRIM33, CD47, THSD7A, HMBOX1, CRPPA, RTRAF, HERC1, CRACDL, B3GALT1, FZD3,
GPR27, ENTREP3, DNAJC17, KLHL4, YPEL1, SKIC2, BGN, DROSHA, COL5A1, WSCD1, THRB, CTBP2, PIP4K2A, SEMA6D, CMAS, IDH1, CHORDC1, INO80, TMEM198, RGS17, KPNA4, ENSG00000259164, RAPGEF5, LRRC7, PITPNC1,
BRIP1, CNR1, RCAN1, CIRSR, MRE11, MTUS1, VSIG10, ENSG00000289027, FAF1, HSDL1, RGPD6, DBF4, EPAS1, CMBL, PABPC4, CRY1, CD58, VSIG10L, EID3, TPRG1, JAK1, NEB, RABGEF1, STX2, NRP2,
PSMA6, DENND4A, HEATR6, SLC25A4, SHC1, PCDHGB3, PTPRM, PRUNE1, ARRB1, GPAT2, SLIT1, CYTH3, AAAS, KY, MAPK8, KIAA0232, GATA6, UGGT2, MMUT, RAP1GAP2, FBXO2, XRN2, P2RY1, EPB41L4B, GREB1L,
KCNC1, GAD1, XPC, OSBPL9, WDR43, ZBTB16, LRP1B, INPP5F, EGR3, EPG5, NEUROG2, ENSG00000284820, STRADA, ENSG00000288053, VPS29, PLEKHH1, CDV3, PREX2, LGI1, CYLD, SMAD4, OPALIN, WASHC4, DVL3, KRT222,
BCKDHB, DAP3, TBC1D13, BARD1, MAGEL2, ZSCAN29, GNAS, NCOA7, SCML1, PIGS, JAZF1, IRF8, PCDHGA10, FUT8, IMPACT, ALG6, TAF9B, HHIP, KMT2B, PRKAR2B, MLLT3, ENSG00000256500, CSRNP3, ENSG00000287856, CLK3,
FGL2, USP38, RMP24, SOX3, GRIN2A, PTPN21, CDC25A, SLC25A28, ZNF566, PAPPA, CLPX, MARCHF1, SH3D19, ELMO1, C8orf88, AKAP13, TIMM9, PDE10A, SLC30A9, HHATL, URI1, PHACTR3, MAGI3, RPS4Y2, KCNH7,
NRGN, BLM, HNRNPA1L2, LMOD2, GLUD2, TCF7L2, ENSG00000291314, KANK1, DNER, SNX6, CYP1B1, RHEB, TMEM59, SSBP2, AP1B1, KCNA1, ATP2B3, PTPRD, RPE, TMOD2, DHRS13, SLC38A9, SETBP1, VCAN, TXNL4B,
IFI16, CDC25C, GSPT2, SHH, ENSG00000124593, PIAS3, PRKCB, TGFBR2, PCDHGB6, GNA12, CNPY2, CSNK2A3, GPR180, SNX18, SERPINI1, BBS5, SOX7, REEP1, ADAMTS9, PIGG, METTL17, DPP10, TMEM209, PGBD1, ZNF699,
ZNF664, STX16-NPEPL1, DNAAF5, RHOBTB3, PCDHGA7, SAR1A, ADARB1, NUBPL, DERL1, SIK2, ESYT2, CHMP1B, UBASH3B, ENSG00000254692, INTS6L, ORMDL3, PPM1L, NR6A1, SMAD1, ASTN2, ZNF532, PDIK1L, STON1-GTF2A1L, ENSG00000285253, C1orf21,
RDH14, NAPB, CCDC93, CPSF3, CCDC125, WDR47, RALBP1, BTG2, HIVEP3, PSMB9, GRIA1, ROBO1, SLC25A24, LMX1B, PRPS2, PTPN13, ZRANB3, FA2H, RASGRP1, SUOX, ATRNL1, GTF3A, CWF19L1, CHCHD7, PTPN12,
RAB11FIP3, SENP7, KCNN2, ZNF770, KBTBD7, NFATC2, DGKI, CCSAP, NUP214, RNGTT, MED1, MBLAC2, BRD7, PHTF1, SUPT5H, RNF214, HARS1, MRI1, HASPIN, OSBP2, DNASE1L1, RNF181, PCDHA1, UBLCP1, ARGLU1,
SLC35F1, PRDX5, AK3, AQP4, RUVBL1, MRPL42, PATZ1, SPTBN2, RTN4IP1, NCAPD3, CALCOCO1, KHDRBS2, LMBRD2, RHOBTB2, TEAD1, VPS16, PGGT1B, ENSG00000291313, DLGAP5, FBXO22, TBC1D2B, ZZZ3, PATJ, KIF2C, MTIF2,
CNTN4, CINP, COLGALT1, NXPE3, PCDHA8, SERINC1, COL24A1, SMAD7, VHL, VPS18, BDP1, PAX8, PAPOLA, FASTKD2, IPO9, STK3, DUS4L-BCAP29, MFSD12, KIF5A, TUT4, CH25H, CNTNAP1, PDK1, NEGR1, SDAD1,
CCND1, GRIA3, GRID2, NAV1, PTBP2, PACC1, ZFP2, FUNDC2, SNRNP40, ITGB2, MYO6, CNKSR2, ORC3, ADGRL3, C2CD2L, DCTN6, CCDC186, NUDCD3

Targets supported by HITS-CLIP, Luciferase Reporter Assay, Microarrays, PAR-CLIP (1):
- MCL1 (MCL1 apoptosis regulator, BCL2 family member)

Targets supported by HITS-CLIP, Luciferase Reporter Assay, Microarrays, PAR-CLIP, RNA-Seq (2):
ATG4D, RAB5A

Targets supported by HITS-CLIP, Luciferase Reporter Assay, PAR-CLIP (1):
- MYCN (MYCN proto-oncogene, bHLH transcription factor)

Targets supported by HITS-CLIP, Luciferase Reporter Assay, PAR-CLIP, RNA-Seq (1):
- TET2 (tet methylcytosine dioxygenase 2)

Targets supported by HITS-CLIP, Luciferase Reporter Assay, Western Blot, qPCR (1):
EZH2

Targets supported by HITS-CLIP, Luciferase Reporter Assay, qPCR (1):
FMR1

Targets supported by HITS-CLIP, Microarrays (133):
- MRPS9 (mitochondrial ribosomal protein S9)
- TMEM144 (transmembrane protein 144)
- S100A10 (S100 calcium binding protein A10)
- CTH (cystathionine gamma-lyase)
- ADH5 (alcohol dehydrogenase 5 (class III), chi polypeptide)
- LGALSL (galectin like)
- RAPGEFL1 (Rap guanine nucleotide exchange factor like 1)
- MOAP1 (modulator of apoptosis 1)
- HIBADH (3-hydroxyisobutyrate dehydrogenase)
- ENTPD4 (ectonucleoside triphosphate diphosphohydrolase 4)
- PLAAT1 (phospholipase A and acyltransferase 1)
- RSPRY1 (ring finger and SPRY domain containing 1)
- MRPL24 (mitochondrial ribosomal protein L24)
- ST3GAL1 (ST3 beta-galactoside alpha-2,3-sialyltransferase 1)
- ZNHIT6 (zinc finger HIT-type containing 6)
- IKZF4 (IKAROS family zinc finger 4)
- METTL8 (methyltransferase 8, tRNA N3-cytidine)
- SUMF2 (sulfatase modifying factor 2)
- CELF6 (CUGBP Elav-like family member 6)
- HOXA7 (homeobox A7)
- RHPN1 (rhophilin Rho GTPase binding protein 1)
- CEBPA (CCAAT enhancer binding protein alpha)
- CDH2 (cadherin 2)
- ZDHHC4 (zDHHC palmitoyltransferase 4)
- BEX1 (brain expressed X-linked 1)
- TMX4 (thioredoxin related transmembrane protein 4)
- SNRPN (small nuclear ribonucleoprotein polypeptide N)
- COMT (catechol-O-methyltransferase)
- QSOX1 (quiescin sulfhydryl oxidase 1)
- PIGM (phosphatidylinositol glycan anchor biosynthesis class M)
- CABP7 (calcium binding protein 7)
- CIRBP (cold inducible RNA binding protein)
- DDR2 (discoidin domain receptor tyrosine kinase 2)
- RBP1 (retinol binding protein 1)
- ZNF70 (zinc finger protein 70)
- SOX9 (SRY-box transcription factor 9)
- NOG (noggin)
- PLXNB1 (plexin B1)
- JAKMIP2 (janus kinase and microtubule interacting protein 2)
- TMEM263 (transmembrane protein 263)
- ACOT8 (acyl-CoA thioesterase 8)
- BZW2 (basic leucine zipper and W2 domains 2)
- PDCD4 (programmed cell death 4)
- CALD1 (caldesmon 1)
- DNAJC15 (DnaJ heat shock protein family (Hsp40) member C15)
- ZNRF2 (zinc and ring finger 2)
- PDE2A (phosphodiesterase 2A)
- NUAK1 (NUAK family kinase 1)
- DYSF (dysferlin)
- MEX3A (mex-3 RNA binding family member A)
- CADM4 (cell adhesion molecule 4)
- KBTBD8 (kelch repeat and BTB domain containing 8)
- MEX3B (mex-3 RNA binding family member B)
- FBXL19 (F-box and leucine rich repeat protein 19)
- CCNY (cyclin Y)
- AGA (aspartylglucosaminidase)
- ZFYVE21 (zinc finger FYVE-type containing 21)
- PCDHB14 (protocadherin beta 14)
- SNURF (SNRPN upstream open reading frame)
- SPARC (secreted protein acidic and cysteine rich)
- FIG4 (FIG4 phosphoinositide 5-phosphatase)
- COL1A1 (collagen type I alpha 1 chain)
- SH3BP4 (SH3 domain binding protein 4)
- RHOQ (ras homolog family member Q)
- SPRYD4 (SPRY domain containing 4)
- DGCR2 (DiGeorge syndrome critical region gene 2)
- SPIN3 (spindlin family member 3)
- AP2A2 (adaptor related protein complex 2 subunit alpha 2)
- SELENOP (selenoprotein P)
- SOX6 (SRY-box transcription factor 6)
- SPG11 (SPG11 vesicle trafficking associated, spatacsin)
- SYT11 (synaptotagmin 11)
- CARS1 (cysteinyl-tRNA synthetase 1)
- MZF1 (myeloid zinc finger 1)
- DLGAP4 (DLG associated protein 4)
- WWC1 (WW and C2 domain containing 1)
- MCEE (methylmalonyl-CoA epimerase)
- LIMS1 (LIM zinc finger domain containing 1)
- SRSF8 (serine and arginine rich splicing factor 8)
- ATXN7L3B (ataxin 7 like 3B)
- VPS4B (vacuolar protein sorting 4 homolog B)
- ITPRIPL2 (ITPRIP like 2)
- CLPTM1L (CLPTM1 like)
- RGS20 (regulator of G protein signaling 20)
- NFIX (nuclear factor I X)
- CIAO1 (cytosolic iron-sulfur assembly component 1)
- N4BP2 (NEDD4 binding protein 2)
- SLC12A2 (solute carrier family 12 member 2)
- EID1 (EP300 interacting inhibitor of differentiation 1)
- AOX1 (aldehyde oxidase 1)
- SRD5A3 (steroid 5 alpha-reductase 3)
- ZNF239 (zinc finger protein 239)
- ARHGEF40 (Rho guanine nucleotide exchange factor 40)
- AP3M2 (adaptor related protein complex 3 subunit mu 2)
- BHLHE41 (basic helix-loop-helix family member e41)
- IRF2BP2 (interferon regulatory factor 2 binding protein 2)
- TLCD5 (TLC domain containing 5)
- NTN4 (netrin 4)
- RASGRF1 (Ras protein specific guanine nucleotide releasing factor 1)
- DENND5A (DENN domain containing 5A)
- IGFBP5 (insulin like growth factor binding protein 5)
- NAT16 (N-acetyltransferase 16 (putative))
- PNMA1 (PNMA family member 1)
- HDAC3 (histone deacetylase 3)
- UBE2Q1 (ubiquitin conjugating enzyme E2 Q1)
- PHF21A (PHD finger protein 21A)
- AMFR (autocrine motility factor receptor)
- LRRC4C (leucine rich repeat containing 4C)
- BEGAIN (brain enriched guanylate kinase associated)
- TBL1X (transducin beta like 1 X-linked)
- MMP3 (matrix metallopeptidase 3)
- P3H4 (prolyl 3-hydroxylase family member 4 (inactive))
- C11orf24 (chromosome 11 open reading frame 24)
- ZC3H7A (zinc finger CCCH-type containing 7A)
- SPEG (striated muscle enriched protein kinase)
- SALL4 (spalt like transcription factor 4)
- TNS1 (tensin 1)
- RRM1 (ribonucleotide reductase catalytic subunit M1)
- AMZ2 (archaelysin family metallopeptidase 2)
- XPO6 (exportin 6)
- ASS1 (argininosuccinate synthase 1)
- SYDE1 (synapse defective Rho GTPase activating protein 1)
- AJUBA (ajuba LIM protein)
- TNS3 (tensin 3)
- LETMD1 (LETM1 domain containing 1)
- PMM2 (phosphomannomutase 2)
- NECTIN2 (nectin cell adhesion molecule 2)
- ANGEL1 (angel homolog 1)
- MATN2 (matrilin 2)
- OGFRL1 (opioid growth factor receptor like 1)
- PFN1 (profilin 1)
- AMIGO2 (adhesion molecule with Ig like domain 2)
- LAPTM4B (lysosomal protein transmembrane 4 beta)

Targets supported by HITS-CLIP, Microarrays, PAR-CLIP (96):
NDFIP1, GPR176, CEBPG, ZBTB5, CHAC1, SPRING1, STOML1, PDS5B, USP7, AASDHPPT, DUT, MAGEF1, IQGAP3, DHX33, DVL1, ELFN2, DDX6, ZNF462, APLP2, GRPEL2, DSG2, LCOR, FBXW7, ACSL4, PIEZO1,
KRT80, ATXN1L, ZBTB37, SMARCA5, C6orf62, TTC3, C5orf24, JDP2, SLC7A6, LBR, TMEM45A, ASAP1, KLF7, NAP1L1, LY6E, SLC25A38, DAG1, BAZ2A, WARS1, SOCS5, MTSS2, SMARCA1, RAP1B, MAPK6, RGMB,
REEP5, ZBED4, BLOC1S6, DIXDC1, RBX1, G3BP2, ADORA2B, TMEM65, TRIM8, PDGFA, ZC3H7B, LMO4, NDST1, GPN2, FAM117A, HEG1, PJA2, PHF6, SLC25A3, CALM2, TM9SF1, DENND6A, NHLRC3, PPP2R5A, RAB39B,
RBM25, ITGB5, B3GALNT2, NSMCE3, LONRF1, FLNB, TNRC6B, GALNT2, ACVR2B, CXXC4, EPDR1, RNF141, ZFHX3, ZNF827, BEND7, STC1, GNB1, SPECC1L, STK38L, CPA4, CDK19

Targets supported by HITS-CLIP, Microarrays, PAR-CLIP, RNA-Seq (40):
- FBN2 (fibrillin 2)
- SFXN4 (sideroflexin 4)
- DCAF7 (DDB1 and CUL4 associated factor 7)
- AP1G1 (adaptor related protein complex 1 subunit gamma 1)
- STAMBP (STAM binding protein)
- COTL1 (coactosin like F-actin binding protein 1)
- TST (thiosulfate sulfurtransferase)
- IMPA1 (inositol monophosphatase 1)
- BCL9 (BCL9 transcription coactivator)
- MFSD6 (major facilitator superfamily domain containing 6)
- PARVA (parvin alpha)
- SUB1 (SUB1 regulator of transcription)
- SGPP1 (sphingosine-1-phosphate phosphatase 1)
- ABHD17C (abhydrolase domain containing 17C, depalmitoylase)
- NCF2 (neutrophil cytosolic factor 2)
- IFFO2 (intermediate filament family orphan 2)
- FAM217B (family with sequence similarity 217 member B)
- NEK7 (NIMA related kinase 7)
- PEBP1 (phosphatidylethanolamine binding protein 1)
- TXNL4A (thioredoxin like 4A)
- ZBTB41 (zinc finger and BTB domain containing 41)
- PALS1 (protein associated with LIN7 1, MAGUK p55 family member)
- MIGA1 (mitoguardin 1)
- DLG5 (discs large MAGUK scaffold protein 5)
- CTDSPL (CTD small phosphatase like)
- ANKRD52 (ankyrin repeat domain 52)
- TFB2M (transcription factor B2, mitochondrial)
- RAB11FIP1 (RAB11 family interacting protein 1)
- CAPN2 (calpain 2)
- KLF2 (KLF transcription factor 2)
- KATNIP (katanin interacting protein)
- CDS2 (CDP-diacylglycerol synthase 2)
- FAM241A (family with sequence similarity 241 member A)
- UBE2D1 (ubiquitin conjugating enzyme E2 D1)
- MTMR4 (myotubularin related protein 4)
- ANXA2 (annexin A2)
- CDK8 (cyclin dependent kinase 8)
- GDE1 (glycerophosphodiester phosphodiesterase 1)
- FAM222A (family with sequence similarity 222 member A)
- RCN2 (reticulocalbin 2)

Targets supported by HITS-CLIP, Microarrays, PAR-CLIP, RNA-Seq, qCLASH (4):
C8orf76, MRGBP, PBX3, POMP

Targets supported by HITS-CLIP, Microarrays, PAR-CLIP, qCLASH (5):
AEBP2, DUSP1, GARS1, TRIM44, ZFAND3

Targets supported by HITS-CLIP, Microarrays, RNA-Seq (13):
- ABR (ABR activator of RhoGEF and GTPase)
- AP3S1 (adaptor related protein complex 3 subunit sigma 1)
- ARL2BP (ARF like GTPase 2 binding protein)
- CASTOR2 (cytosolic arginine sensor for mTORC1 subunit 2)
- DHTKD1 (dehydrogenase E1 and transketolase domain containing 1)
- LDAF1 (lipid droplet assembly factor 1)
- LPIN2 (lipin 2)
- NAP1L5 (nucleosome assembly protein 1 like 5)
- NCS1 (neuronal calcium sensor 1)
- SH2B3 (SH2B adaptor protein 3)
- SLC26A2 (solute carrier family 26 member 2)
- SNN (stannin)
- WSB2 (WD repeat and SOCS box containing 2)

Targets supported by HITS-CLIP, Microarrays, qCLASH (2):
KDM4A, NCEH1

Targets supported by HITS-CLIP, PAR-CLIP (1857):
ERBIN, ARAP2, CILK1, XRCC5, RARS1, CYP26A1, MSL2, PLCXD1, DYRK2, ZNF267, PSMD6, TMBIM1, ZFP91, HSPA12A, AGAP1, MED12L, KIRREL1, VTA1, BMI1, METTL14, FLVCR1, CHP1, ARL5B, PALLD, PANK1,
USP2, PLEKHA3, DCTN4, AVL9, BCLAF1, TADA1, MED6, HCCS, RHOT1, SEMA4C, ATP1A1, TAF4B, TPX2, ZNF362, CREM, TRAPPC13, UBR1, PXMP4, SUMO2, ASXL1, CELF1, ZBTB6, ARL4C, CIPC, VPS37B,
ERO1A, SEMA6A, SMAD5, DDAH1, USP34, CDC5L, NXF1, TRIM36, MMS22L, APAF1, MPHOSPH9, YWHAE, EGLN1, RRM2B, ANKH, NUDT21, PSMC2, TMEM87A, PPP1R3C, CITED2, INTS12, SCRIB, KIAA1586, HMGB1, CBX5,
CPS1, DENND2B, NT5C2, TCIM, REV1, NSD3, RMND5A, SPATS2L, TYRO3, SRCAP, H3C7, DNMT1, TNFRSF1A, DENND2C, SLC20A1, SUV39H2, RAB11FIP2, DUSP8, CHMP5, CAAP1, TFG, NMB, TBL2, TRIQK, KIF1B,
GDI1, BCL11B, USF3, EFTUD2, MCM9, GALNT1, ABHD13, CHD8, EMC8, FKBP7, CEP44, CCNG1, GOLGA7, RAB22A, GLUD1, STOML2, SRPK1, FBXO11, AHCTF1, TMEM245, SPAG1, DDR1, SLC33A1, WWP2, CEP192,
CHPF, TXNDC16, IRS2, HNRNPA2B1, HARS2, CD63, PLEKHA2, SPTBN1, ZKSCAN1, DAB2IP, NUP88, ANGEL2, BTAF1, ATP8A1, MIOS, SCML2, PYGO1, DHX30, RBM8A, PPWD1, RET, ITPRID2, PDZD8, NHSL3, PHF1,
TXNDC5, MINDY3, RNF114, PCDH7, KDM2A, SOCS7, LAMC1, MARCHF3, SCARF2, ADIPOR2, CCDC68, DDX21, PPARGC1B, PSMF1, USP22, OSMR, DIPK1B, UNKL, GPATCH2L, USP15, MAZ, DNAJA3, SULT4A1, PTHLH, TPD52L2,
ANKLE2, RBM43, EIF4A1, ZNF805, EI24, PPP1CC, MTMR9, SLC20A2, PRC1, CMTM6, TMTC4, BROX, GCNT2, ACACA, PHACTR4, ARRDC4, SPART, HELZ, RASA1, DCLRE1A, CAMSAP2, NES, EIF2S1, RMP64, ATP7A,
AMPD2, SGMS1, GASK1B, SRSF9, VCPIP1, SIRT1, DHX40, ID1, DKK1, ETS1, GALNT5, NAA15, UBE2K, NOM1, ARFGEF3, PHF12, USP37, DCAF1, PGRMC1, FERMT2, FN1, C5orf15, MTCH1, ARHGEF7, PKP4,
TMEM167A, SETD2, HMGXB3, MAP4K4, MPPE1, MLH3, PDHX, STAG1, SRGAP1, JKAMP, ZSCAN22, RSF1, MVD, BAP1, CEP128, SRP9, CCDC117, RANGAP1, FAM89B, NPAT, S100A4, RAB3D, ZC3H6, RAB11FIP4, BRD10,
PANX2, DARS1, HGF, NCAPG, WDCP, PPRC1, NUP153, ASH1L, CRKL, PPP2R1A, SEC16A, KIF1A, COPB2, GATC, CTTNBP2, MTPN, VPS53, PACS1, TRIM28, CEMIP2, CHD6, NOMO1, SYNCRIP, UBA3, SHANK2,
UBA52, GATAD2A, NPC1, PEA15, SP1, KLF3, PCNX1, CREBRF, POLA1, DGKE, CDC50A, TRAF7, SYPL1, WBP1, THAP4, PDCD6IP, CTCF, USP46, SURF4, RANBP2, QSOX2, ZBTB33, ARPC4, TMOD3, POLDIP2,
SLBP, CGAS, ENPP2, SYDE2, LMTK2, CEP135, PIGT, AKIRIN1, MAT2A, FNDC3A, PNISR, HIPK2, XPR1, PPP3R1, PPP4R3A, SSH1, KMT2C, VAPB, RYBP, SPNS1, NIN, ANKHD1-EIF4EBP3, AGRN, MRTFB, PSMD7,
GNG12, LOC128125822, GATAD2B, CPNE8, CACHD1, CDKN2AIP, PURA, LHX2, ERLEC1, CCNB1, ELF1, DDX24, PREPL, DDX5, CEP97, LTBP1, TOMM70, ZC3H12C, CCNA1, CLIP1, FOXP2, MAP3K13, MED13L, EIF5, SON,
NOMO2, AAMP, ATF7IP, LCMT2, MAP4, OLA1, CCN2, KDELR3, AXL, RNF139, IPO5, ATF3, BBX, NPEPPS, ABL2, ZNF207, AP3D1, PTPRG, CAPRIN1, RIT1, PPP3CA, MEF2C, ELK3, UTP25, CPEB4,
RFWD3, PIK3R4, FBN1, POLQ, RBM12B, NKTR, MED20, EP400, MYCBP2, FLI1, SRP14, SLIT2, ANKRD12, ZBED6, TXNL1, TAX1BP1, ATG3, HIPK3, CXXC1, ACTR10, TOM1L1, ARHGEF12, PATL1, NDRG3, DTL,
TENM3, NEK6, LATS2, CHD7, PXN, ATF7, MAP3K2, XPO7, E2F8, DCUN1D1, YME1L1, SGK3, DYRK1A, AMBRA1, ZNF830, IER2, YTHDC1, FAM78A, YBX3, GPRIN3, ZFX, SMG7, DENND5B, RBM23, CPSF6,
ENC1, CDS1, SENP2, KBTBD11, RNF217, RFX1, TMEM183A, ADCY9, PRDX3, PSKH1, SPIRE1, KLF10, RCOR1, TGFB2, RAD21, PHF3, LRRC8B, MBTD1, CEP95, FAM174A, SPTY2D1, SBNO1, RAB7A, SAMD4A, CNN3,
GBA2, ZFR, RO60, TRAPPC9, CUL3, WRN, YWHAG, ALAD, ZNF460, FAM111B, FREM2, UBA1, EXO1, BRWD3, PRKAG2, CHST12, PPM1G, ZNF746, ADGRL1, GSPT1, KAT6B, HNRNPA1L3, ANKZF1, SLC29A2, UGP2,
CAPZA1, UQCRC2, BEX3, LRP1, STARD4, TLE3, KDM6A, ARRDC3, MYBL1, HDHD2, TASOR, MRPS23, EMC2, MAN2A2, UXS1, KPNA1, MYH10, ARAP3, ZHX1, TBCEL, ERBB4, RPS6KB1, SNTB2, PEG10, KDM3B,
ACTR8, MYO5B, PRKDC, PTAR1, SLC5A3, TRIM26, NFATC2IP, CEP20, GID8, ERCC3, PROSER1, EVI5, CNOT10, ADGRL2, WASHC5, PUS7L, TRPS1, PPFIBP1, C1orf74, CRYZ, HNRNPA1, GABPA, ARF6, SPG21, VEZF1,
LRPAP1, PFAS, STXBP4, ETV1, ADGRG6, PHB2, SMC2, MDC1, DNAJC5, LRCH1, FEM1B, CREB1, CCAR1, MMD, TCF3, STMN3, SLX4IP, DLG1, CSNK1A1, DDX10, YES1, NKX3-1, CKAP5, RPL7, UBN1,
IKZF3, CKS2, LDHA, DENND4B, OSBP, DIS3, ZNF12, TRIM2, RPAP2, FAR1, SYT14, EDRF1, SEC61A1, PNPLA6, SLF2, PYGO2, CBX2, PKD2, ZNF780B, MYORG, THBS1, PAIP2B, MAML2, PRKCI, LYPLA1,
ANKFY1, RTF1, ZNF644, ARHGDIA, SCFD2, PDAP1, ACTR2, LMNB1, PAFAH1B2, MYSM1, AFF4, FOXRED1, PSMD5, NEURL4, MECOM, TOR1AIP2, PLXNC1, CREBBP, KDM1A, FAM91A1, TBPL1, BACH2, ZKSCAN8, ATPAF1, MEGF9,
BNIP2, PPM1D, SETD5, ZNRF3, GET4, NDUFS6, LIPA, SP4, SCAMP1, SEC24D, DUSP5, DNMT3A, DENND1B, LCP1, WFS1, ARHGAP18, BLVRB, PRLR, SP3, CLIP4, GNE, RBM22, WDR59, HSPA13, TMEM39A,
BIRC6, FAM168B, PRKD3, EAPP, PIGV, COG3, NCOA4, YTHDC2, IKZF5, HNRNPD, APC, NPTN, SLAIN1, CSNK2A1, FAM193B, YPEL2, CXXC5, IQGAP1, ZNF260, CUL2, AP3M1, EIF1, RBM39, KCMF1, SPATA13,
CUL4A, PSMD3, TMED1, PANK3, CCND3, SPOPL, TGIF2, TXN2, CAMSAP1, JAG1, RBBP7, ERAP1, TADA2B, KPNA6, CEPT1, PLPP1, DST, FAM53B, DSTYK, SDC3, FRS2, SEC24C, POLR3F, TRAM2, DCUN1D4,
HMGN3, FBXO8, HUWE1, HEXA, RAB6A, SAT1, RRAS2, MYOF, LRRK2, OXCT1, ZNF292, KIF2A, SIAH2, E2F3, ZNF106, MOSPD1, NEURL1B, MFSD1, USP6NL, MTMR3, CDK5R1, ATP11A, VRK3, PTCH1, MTF2,
CEP170, SREBF2, ZBTB1, ZNF354B, RBM26, FANCM, ELAVL1, SNX14, SNRNP27, CD55, PSMC6, AGPAT1, YIPF5, USPL1, IST1, FAT4, KLF12, CEP68, DYNC1H1, SLTM, HIPK1, SENP3, FIP1L1, ETNK1, NECAP1,
PPIG, LIN54, ERC1, MKRN1, USP9X, MMGT1, ANKRD11, ATAD2B, CHD2, DHX36, NUP62CL, MEF2D, BTBD7, UBE2W, UBAP2L, EMC10, MFF, VDAC3, VLDLR, TSLIG2, SS18, CANX, SREK1IP1, ILDR2, DDX1,
ZMYND8, CZIB, RNF169, ALG9, CPEB3, MIDEAS, ZNF507, IGF2, TSPAN3, TBX3, PUM1, TIMELESS, TMPO, DUSP6, CEBPZ, ARAF, RNF31, PELI1, SLC6A8, SPRED2, RNF8, ADO, TOP2A, AGMAT, RNF213,
PRRC2C, MPRIP, ILF3, SOWAHA, FAM20B, ZNF888, GPS1, MEAF6, PKM, LTN1, SYT4, RETREG2, SRPRA, GSTCD, CFAP97, JMY, INTS1, PSD3, RAP2B, SUPT6H, ACTB, SLC49A4, PRPF38B, IKZF2, ZBTB18,
RBM14, TRIM71, BLTP1, KDM2B, USP3, SS18L2, NFE2L2, RACK1, EIF3I, PMPCB, CXCL16, ATP2A2, ADAR, FOXN2, OAS2, UGCG, TET1, SUCO, PSMD1, HCN4, ECH1, SCAF11, MBNL1, OAZ2, SFXN3,
KDM5B, PHYHIP, ACVR1C, GATA2, CMTR2, SESN1, FBXW11, INO80D, STYK1, NMI, RORA, ZFP36L1, ZNF597, IRF3, CSNK1G3, OTUD3, SNX16, CLK2, ABT1, MAT2B, TFDP1, KRR1, EFNA1, PIGF, CDC42,
TOR1AIP1, IGIP, PTBP3, FAT1, DDX46, ZMIZ2, COL3A1, MED14, WSB1, AKAP1, SNX11, PPTC7, MTHFD2, DNAJC14, SRSF11, HSD17B12, UBE2H, LIMK1, TIAL1, CELSR2, PAXBP1, SMG1, PIP5K1C, DDB1, FGD6,
SPIDR, SLC4A7, FBXL5, ITPR1, CARM1, UBN2, PDE12, SLC35A4, ZNF823, KYAT1, RIF1, AKAP11, NUP98, BAZ1A, BBC3, CLIC1, ALG2, RNF4, ZDHHC7, MSI1, LRRC1, CCT4, PSMC3, TM4SF1, NCOA2,
SLC71A2, TRAPPC8, VDAC1, ACTG1, SRSF1, RAF1, GET1, OBI1, PPP4R2, TBL1XR1, GNL3, HSPA4, PNRC1, ZNF160, TTN, ATP13A2, RASGRF2, BAG1, YIF1B, ZNF431, TAOK3, SCYL1, MYO5A, LRIG2, ZNF280C,
NBN, MDN1, RBM12, AFF1, MON2, SP2, NUP43, ATP11B, PBRM1, SLC25A39, EIF5B, LNPEP, FST, CDK6, SLC46A3, ARHGAP32, HCFC1, GCNT4, ZNF148, TTC17, PSMA3, PLOD2, TNPO2, STXBP1, EED,
MBD2, RPS19, ZNF410, ADGRA3, FNDC3B, SAFB, ING1, GNL2, ADGRB2, KMT2D, ZNF778, ATP2C1, KPNA5, UBR5, ORC4, SIN3A, BAZ2B, RFX7, ADNP2, CDC27, CTTN, DYNC2LI1, CMTM4, EIF1B, B4GALT6,
IARS1, NT5E, HNRNPF, SLC10A7, WEE1, ZSWIM4, BNC2, LRRC58, KBTBD6, ATP5MC3, HNRNPLL, REEP3, SLC25A36, GCLM, TMEM64, NOLC1, KIF14, TMEM63B, FAM185A, MAD2L1, NFIA, ZNF430, KLHL27, FBXO30, HIC2,
CHSY1, RBM18, PGAP2, SPRY2, DCLRE1B, MYO1E, RBM24, TENT2, NUS1, SORL1, ARF4, ADCY6, TRAF3, TANC2, KMT5B, ETFDH, DNAAF9, BLTP2, IGF2R, DDI2, HSPA8, BPTF, RETREG1, TRAF4, FLRT3,
ITPKC, FOXP4, ZNF570, RHPN2, ANP32A, JUNB, HDIP1, RAC1, PPP6C, FADS2, RAE1, SPPL2A, EPM2AIP1, PRPF8, REPS1, GNPAT, TMTC3, PEX5L, CASK, UBE2G1, ST7, TNKS, GLYR1, RNF26, ATP9A,
SH3GLB1, GLCCI1, MKNK2, MTHFD1L, ARF3, TAF3, EIF6, REEP4, USP25, MACROH2A1, AGO4, DEPDC1, AP2B1, PCNX4, AFAP1, GNAQ, SUPT16H, LCLAT1, F11R, ENSG00000284292, PPA1, HAPSTR1, PIP4K2B, ZNF574, ENPP4,
GOLGB1, PPP4R1, AP2A1, CHD3, ZDHHC20, SMYD3, MIA3, LATS1, ATP6V1A, MEF2A, ECHDC1, SMC1A, DEPDC1B, HS2ST1, SRL, ZBED11, FMNL3, WWTR1, PWWP2A, HNRNPAB, TMED7, ATXN1, RAPGEF6, BRPF3, MKRN2,
SWAP70, UBQLN1, NLN, GAN, MAGED1, PDLIM1, RAB21, MARK3, VTI1B, MOSPD2, GBA1, B4GALT5, NDUFS8, CAPNS1, KAT6A, SHOC2, SECISBP2L, LYSMD3, SLC38A2, PLCG1, ZNHIT1, ABI2, FBRS, NDUFB5, ZNF141,
TRMT1L, GFOD1, BZW1, DBF4B, LEF1, CAMK4, YOD1, STT3A, CCNT2, PIAS2, SNRPB, NSD2, CCDC6, IPO7, APPBP2, GRAMD1B, ATL2, PDPR, POLR2K, EFNA5, U2SURP, BRD1, SRSF4, ANKRD17, SMCHD1,
SLC9A3, ZNF146, YY1AP1, TASOR2, ARHGEF3, DHCR24, EMC1, KCTD12, SLK, YEATS2, PIGW, PUM2, CTDSP2, GSK3B, FASN, PSIP1, DICER1, MOB1A, PURB, EFEMP1, ETF1, PPP1R9B, FBXL7, HIF1A, WDR36,
HSPA9, UQCC1, STYX, RASA3, RHOU, DNAJA1, ARK2N, CAMTA2, ZDHHC17, LARP4, LIFR, CUL1, KPNB1, SPIN1, SREK1, MIS18BP1, TFAP4, GMCL1, PLEKHA5, ARCN1, INA, UCK2, ZC2HC1A, PAMR1, POGZ,
NR3C1, TPRA1, TNFAIP1, FOSB, POLD2, ZMIZ1, DCPH1, SHTN1, SH3RF1, NR2F2, PDPK1, LARP1, L3MBTL2, TGIF1, JAG2, NOL9, MLPH, TMEM248, GAB1, DPY19L1, GSR, TMEM101, HMGCS1, MGA, TRIM24,
NUCKS1, MARK1, DNAJC12, STX16, LNPK, CLIC4, BTBD3, TENT4B, TGOLN2, ITSN2, NHLRC2, PTPRJ, KIF1C, PTN, SRGAP2, ZNF557, CIC, DPF2, OSBPL8, RPN1, CXCR4, GALNT12, RSBN1, SMS, ATP6V1C1,
EHD2, RAN, SSR3, EIF3F, THOC5, NAMPT, SZT2, DOCK10, AMOTL2, AKAP10, ACLY, RNF11, RREB1, BCL9L, FAF2, CALCOCO2, ZBTB44, MARCHF6, GPSM2, ZNF655, TANC1, ITPK1, PRICKLE2, NET1, SLC16A7
